GO term: protein-glutamine N-methyltransferase activity
Species: Arabidopsis thaliana
Database: Gene Ontology annotations
Description: Catalysis of the reaction: L-glutaminyl-[protein] + S-adenosyl-L-methionine = N(5)-methyl-L-glutaminyl-[protein] + S-adenosyl-L-homocysteine + H+.
Identifier: GO:0036009
Synonyms: protein glutamine N-methylase activity; protein glutamine N-methyltransferase activity
Parent terms: is a N-methyltransferase activity; is a protein methyltransferase activity; is a S-adenosylmethionine-dependent methyltransferase activity
Child terms with annotated genes: histone H2AQ104 methyltransferase activity (3)
Aspect: molecular function
Evidence codes: IEA electronic annotation

Genes annotated directly: enables, IEA (4):
- AT3G13440 (S-adenosyl-L-methionine-dependent methyltransferases superfamily protein)
- AT5G52490 (Fibrillarin family protein)
- FIB1 (fibrillarin 1)
- FIB2 (fibrillarin 2)
